Organism: Saccharomyces cerevisiae S288C
Source: Alliance of Genome Resources disease annotations
Evidence codes: ISS sequence or structural similarity

Associated genes (1):
- IFA38 (ketoreductase): implicated, ISS based on HSD17B3 (Hsa) PMID:25860149

Further genes annotated to more specific terms (1):
- FOX2 (bifunctional hydroxyacyl-CoA dehydrogenase/enoyl-CoA hydratase FOX2)

Disease: pseudohermaphroditism
Identifier: DOID:3765
Synonyms: indeterminate sex and pseudohermaphroditism
Parent terms: is a disorder of sexual development
Child terms with annotated genes: 17-beta hydroxysteroid dehydrogenase 3 deficiency (2)
